Organism: Mus musculus
Source: MSigDB 2026.2.Mm, GO cellular component

Members (14):
- Setd1b (SET domain containing 1B)
- Bod1l (biorientation of chromosomes in cell division 1-like)
- Cxxc1 (CXXC finger protein 1)
- Wdr5 (WD repeat domain 5)
- Wdr82 (WD repeat domain containing 82)
- Bod1 (biorientation of chromosomes in cell division 1)
- Rbbp5 (retinoblastoma binding protein 5, histone lysine methyltransferase complex subunit)
- Setd1a (SET domain containing 1A)
- Hcfc1 (host cell factor C1)
- Dydc2 (DPY30 domain containing 2)
- Dydc1 (DPY30 domain containing 1)
- Dpy30 (dpy-30, histone methyltransferase complex regulatory subunit)
- Hcfc2 (host cell factor C2)
- Ash2l (ASH2 like histone lysine methyltransferase complex subunit)

Set: GOCC_SET1C_COMPASS_COMPLEX
Set1C/COMPASS complex
Exact source: GO:0048188
